Organism: Homo sapiens
Source: DisGeNET, all sources
Class: Neoplastic Process

Score below 0.1, mostly text-mined (50):
AMH, TNF, IL1B, CYP19A1, AGRP, FGFR2, IL10, ARTN, FST, DNMT3L, CYP2B6, EDN1, F2RL1, FGF10, NR5A1, HMOX1, ID2, IL2, IL4, IL6, CXCL8, LEPR, MMP2, MMP9, MT-CO2,
NGF, NT5E, PAEP, PECAM1, PHB1, PLA2G2A, PPIA, PRELP, PTEN, PTGS2, BRD2, SLPI, SYP, TGFB1, THY1, TIMP1, ARID1A, RNMT, SRA1, PTP4A3, SMOC2, TSLP, MUC16, ZNF366, MTCO2P12

Disease: Chocolate cyst of ovary
UMLS: C1536148
